Relations of Homo sapiens CSNK1E in curated interaction databases, through Pathway Commons

CSNK1E interacts with AARSD1 (IntAct) [PMID 25036637]; ACACA (IntAct/BioGRID) [PMID 23455922]; ADAM22 (IntAct/BioGRID) [PMID 23455922]; AHCYL1 (IntAct/BioGRID) [PMID 23455922, 32707033]; AHCYL2 (IntAct/BioGRID) [PMID 23455922]; AKAP9 (HPRD) [PMID 12270714]; ALYREF (BioGRID) [PMID 26344197]; ANKRD49 (IntAct/BioGRID) [PMID 28514442, 32707033, 33961781]; ANKRD6 (BioGRID/HPRD) [PMID 12183362]; APC (IntAct/BioGRID/HPRD) [PMID 11425858, 11487578, 17218255, 25241761, 29045831]; APP (BioGRID) [PMID 21244100, 21832049]; ARHGAP11A (IntAct/BioGRID) [PMID 32203420]; ARHGAP12 (BioGRID) [PMID 33961781]; ARHGAP21 (BioGRID) [PMID 32203420]; ARHGAP22 (IntAct/BioGRID) [PMID 28514442, 33961781]; ARHGAP26 (IntAct/BioGRID) [PMID 32203420]; ARHGEF1 (IntAct/BioGRID) [PMID 21900206]; ASH2L (IntAct/BioGRID) [PMID 32707033]; ATF2 (BIND) [PMID 15546613]; ATG4B (BioGRID) [PMID 33961781]; ATOH1 (BioGRID) [PMID 27542412]; ATP5IF1 (BioGRID) [PMID 24981860]; AXIN1 (IntAct/BioGRID/HPRD) [PMID 11487578, 11884395, 21988832, 22682247, 26496610]; AXIN2 (HPRD) [PMID 12183362]; BACH2 (BioGRID) [PMID 33961781].
CSNK1E interacts with BAIAP2 (IntAct/BioGRID) [PMID 26496610]; BBS10 (IntAct/BioGRID) [PMID 21900206]; BHLHE41 (BioGRID) [PMID 23555304]; BICD1 (BioGRID) [PMID 28718761]; BICD2 (BioGRID) [PMID 28718761]; BID (IntAct/BioGRID/HPRD) [PMID 11583622, 25241761]; BIRC3 (BioGRID) [PMID 30948266]; BLOC1S5 (BioGRID) [PMID 33961781]; BMAL1 (BioGRID/HPRD) [PMID 11875063, 23555304]; BMT2 (IntAct/BioGRID) [PMID 28514442, 33961781]; BTBD1 (IntAct/BioGRID) [PMID 28514442, 33961781]; BYSL (BioGRID) [PMID 22939629]; CA2 (BioGRID) [PMID 24981860]; CACNG2 (IntAct/BioGRID) [PMID 26186194, 28514442, 33961781]; CACNG4 (BioGRID) [PMID 26186194]; CACNG5 (IntAct/BioGRID) [PMID 28514442, 33961781]; CADM4 (IntAct/BioGRID) [PMID 21900206]; CAMKK1 (IntAct/BioGRID) [PMID 26496610]; CAPZA2 (BioGRID) [PMID 33961781]; CCDC61 (IntAct/BioGRID) [PMID 26496610]; CCNA1 (IntAct) [PMID 17353931]; CCNF (BioGRID) [PMID 33729478]; CCNT1 (IntAct/BioGRID) [PMID 24981860]; CD6 (BioGRID) [PMID 33961781]; CDC23 (BioGRID) [PMID 36736316].
CSNK1E interacts with CEP128 (IntAct/BioGRID) [PMID 26638075]; CEP131 (IntAct/BioGRID) [PMID 26496610]; CEP135 (IntAct) [PMID 35709258]; CEP162 (IntAct/BioGRID) [PMID 26638075]; CEP20 (IntAct/BioGRID) [PMID 26496610]; CEP290 (IntAct/BioGRID) [PMID 26638075]; CEP72 (IntAct/BioGRID) [PMID 26496610]; CFTR (IntAct) [PMID 36012204]; CKAP4 (BioGRID) [PMID 24981860]; CLIP1 (IntAct/BioGRID) [PMID 32707033]; CLOCK (BioGRID) [PMID 23555304]; CLTC (IntAct/BioGRID) [PMID 26496610]; CPSF7 (BioGRID) [PMID 24981860]; CRY1 (IntAct/DIP/BioGRID/HPRD) [PMID 11875063, 16790549, 23455922, 23555304, 26496610, 28514442 and 2 more]; CRY2 (IntAct/DIP/BioGRID) [PMID 16790549, 26496610, 28514442, 33961781]; CSNK1A1 (IntAct/BioGRID) [PMID 23455922, 27684187, 32707033]; CSNK1D (IntAct/BioGRID) [PMID 23455922, 28514442, 33961781, 35271311]; CSNK2B (BioGRID) [PMID 23555304]; CTNNB1 (IntAct) [PMID 11425858]; CTNND1 (BioGRID) [PMID 21670201]; CTTN (BioGRID) [PMID 24981860]; CUL2 (IntAct/BioGRID) [PMID 23455922]; CUL3 (BioGRID) [PMID 35563538]; CUL4A (BioGRID) [PMID 36688959]; DBNDD1 (BioGRID) [PMID 33961781].
CSNK1E interacts with DBNDD2 (BioGRID) [PMID 16618118]; DCK (BioGRID) [PMID 36736316]; DDX42 (BioGRID) [PMID 24981860]; DELEC1 (BioGRID) [PMID 23555304]; DENND4A (BIND) [PMID 14980218]; DHX16 (BioGRID) [PMID 26344197]; DNAJC10 (IntAct/BioGRID) [PMID 32707033]; DPY30 (IntAct/BioGRID) [PMID 32707033]; DRICH1 (IntAct/BioGRID) [PMID 26186194, 28514442, 33961781]; DTD1 (BioGRID) [PMID 26344197]; DVL1 (IntAct/BioGRID/HPRD) [PMID 11425858, 11487578, 11818547, 14966280]; DVL2 (IntAct/BioGRID/HPRD) [PMID 16189514, 23455922, 31340145, 31515488, 32707033, 36398662]; DVL3 (IntAct/BioGRID/HPRD) [PMID 10535959, 25416956, 25910212, 32296183]; E2F1 (BIND) [PMID 11799066, 11799067]; E2F4 (BIND) [PMID 11799066, 11799067, 15525513, 15782160]; EIF1AD (BioGRID) [PMID 33961781]; ELAVL1 (BioGRID) [PMID 19322201]; ELOA (BioGRID) [PMID 24981860]; ELOB (IntAct/BioGRID) [PMID 23455922]; ENTR1 (BioGRID) [PMID 21988832]; ESR1 (BIND) [PMID 16009131]; FAM107A (BioGRID) [PMID 33961781]; FAM110A (IntAct/BioGRID) [PMID 21900206, 21988832, 32707033]; FAM110B (IntAct/BioGRID) [PMID 23455922, 28514442, 32707033, 33961781]; FAM110C (IntAct/BioGRID) [PMID 21988832, 23455922, 32707033, 33961781].
CSNK1E interacts with FAM110D (BioGRID) [PMID 33961781]; FAM199X (IntAct/BioGRID) [PMID 23455922, 28514442, 32707033, 33961781]; FAM83A (IntAct/BioGRID) [PMID 29789297, 33961781]; FAM83B (IntAct/BioGRID) [PMID 23455922, 29789297, 32707033]; FAM83D (IntAct/BioGRID) [PMID 21900206, 23455922, 36736316]; FAM83E (IntAct) [PMID 29789297]; FAM83G (IntAct) [PMID 29789297]; FAM83H (IntAct/BioGRID) [PMID 23455922, 26496610, 28514442, 29789297, 32707033, 33961781]; FARP2 (IntAct/BioGRID) [PMID 23455922, 32707033]; FAXC (BioGRID) [PMID 33961781]; FBLN7 (BioGRID) [PMID 33961781]; FBP1 (IntAct/BioGRID) [PMID 21900206]; FBXO7 (BioGRID) [PMID 27503909]; FBXW11 (BioGRID) [PMID 23555304]; FKBP8 (BioGRID) [PMID 32877691]; FKBPL (IntAct/BioGRID) [PMID 28514442, 32707033, 33961781]; FOXA1 (BIND) [PMID 16009131]; FOXP2 (IntAct/BioGRID) [PMID 28514442, 33961781]; FSBP (BioGRID) [PMID 16189514]; FTL (BioGRID) [PMID 33961781]; FZR1 (BioGRID) [PMID 36736316]; GAPVD1 (IntAct/BioGRID) [PMID 26496610, 28514442, 32707033, 33961781, 35271311, 36736316]; GPRC6A (BioGRID) [PMID 26496610]; GTF3C1 (IntAct/BioGRID) [PMID 21900206]; GTSE1 (IntAct/BioGRID) [PMID 26496610].
CSNK1E interacts with H3-4 (BIND) [PMID 15680324]; HEATR6 (BIND) [PMID 16009131]; HES1 (IntAct/BioGRID) [PMID 21900206]; HMMR (IntAct/BioGRID) [PMID 23455922]; HOOK2 (IntAct) [PMID 34882091]; HSP90AB1 (IntAct) [PMID 22939624]; HSPA8 (IntAct/BioGRID) [PMID 28514442, 33961781]; INSIG1 (BioGRID) [PMID 32322062]; INSIG2 (BioGRID) [PMID 32322062]; JAK3 (IntAct/BioGRID) [PMID 26496610]; JUN (BIND/IntAct) [PMID 15546613, 25609649]; KAT7 (IntAct/BioGRID) [PMID 21900206]; KCNA4 (BioGRID) [PMID 33961781]; KDELR2 (BioGRID) [PMID 33961781]; KIAA0753 (IntAct/BioGRID) [PMID 26496610]; KIF14 (BioGRID) [PMID 31586073]; KIF2A (IntAct/BioGRID) [PMID 26496610]; KLHDC3 (IntAct/BioGRID) [PMID 23455922]; KLHL22 (IntAct/BioGRID) [PMID 32707033]; KLHL42 (IntAct/BioGRID) [PMID 28514442, 33961781]; KNOP1 (BioGRID) [PMID 24981860]; LDLRAD4 (IntAct/BioGRID) [PMID 26186194, 28514442, 33961781]; LPIN1 (BioGRID) [PMID 28049764]; LRPAP1 (BioGRID) [PMID 24981860]; LRRK2 (IntAct) [PMID 25500533, 31046837].
CSNK1E interacts with LTBR (BioGRID) [PMID 26186194, 33961781]; LYAR (BioGRID) [PMID 24981860]; MAPK9 (BioGRID) [PMID 26186194]; MAPKAPK5 (BioGRID) [PMID 31578200]; MAVS (BioGRID) [PMID 26928339]; MCC (IntAct/BioGRID) [PMID 17353931, 21900206, 23455922, 26496610, 32707033, 33961781 and 1 more]; MDM2 (IntAct) [PMID 20708156]; MICU2 (IntAct/BioGRID) [PMID 26186194, 28514442, 33961781]; MIER1 (IntAct/BioGRID) [PMID 26496610]; MRPL4 (BioGRID) [PMID 26186194]; MTA2 (IntAct/BioGRID) [PMID 23455922]; MTMR4 (IntAct/BioGRID) [PMID 28514442, 28675297]; MYCN (BioGRID) [PMID 35013218]; NBR1 (BioGRID) [PMID 33226137]; NCOA3 (IntAct/BioGRID) [PMID 21577200]; NDC80 (BioGRID) [PMID 34079125]; NFX1 (BioGRID) [PMID 31059266]; NLRP1 (BioGRID) [PMID 26344197]; NOB1 (BioGRID) [PMID 26344197]; NR1D2 (BioGRID) [PMID 23555304]; NSUN2 (BioGRID) [PMID 26344197]; NTRK1 (BioGRID) [PMID 25921289]; NUDT21 (BioGRID) [PMID 24981860]; NUP155 (BioGRID) [PMID 34079125]; NUSAP1 (BioGRID) [PMID 24981860].
CSNK1E interacts with NXF2 (IntAct/BioGRID) [PMID 28514442, 33961781]; NXF2B (IntAct/BioGRID) [PMID 28514442, 33961781]; OCLN (IntAct/BioGRID/HPRD) [PMID 16616143, 25241761, 28514442, 33961781]; OFD1 (IntAct/BioGRID) [PMID 26496610]; P4HB (IntAct/BioGRID) [PMID 32707033]; PCM1 (IntAct/BioGRID) [PMID 26496610, 26638075, 34079125]; PCMT1 (IntAct/BioGRID) [PMID 26186194, 28514442, 33961781]; PDE4DIP (IntAct/BioGRID) [PMID 28514442, 33961781]; PDIA6 (BioGRID) [PMID 24981860]; PDPK1 (IntAct/BioGRID) [PMID 31980649, 34353330]; PER1 (IntAct/DIP/BioGRID/HPRD) [PMID 10848614, 15917222, 16790549, 23455922, 23555304, 26496610 and 3 more]; PER2 (IntAct/DIP/BioGRID/HPRD) [PMID 11232563, 16790549, 17218255, 23555304, 26496610, 28514442 and 3 more]; PER3 (BioGRID/HPRD) [PMID 10899319, 14701732]; PHF6 (BioGRID) [PMID 24981860]; PIP4K2A (BioGRID) [PMID 24981860]; PIPSL (BioGRID) [PMID 33961781]; PLD5 (BioGRID) [PMID 33961781]; PNO1 (IntAct/BioGRID) [PMID 21900206, 26344197]; POLR2A (BIND) [PMID 15899964, 16009131]; POTEF (IntAct/BioGRID) [PMID 28514442, 33961781]; PPIL4 (BioGRID) [PMID 24981860]; PPM1B (BioGRID) [PMID 26344197]; PPP1CA (BioGRID) [PMID 17318175]; PPP1CC (BioGRID) [PMID 23555304]; PPP1R10 (BioGRID) [PMID 24981860].
CSNK1E interacts with PPP1R14A (BioGRID/HPRD) [PMID 15003508]; PPP1R15A (IntAct) [PMID 29109149]; PPP2R5D (BioGRID) [PMID 23555304]; PPP2R5E (BioGRID) [PMID 23555304]; PPP5C (IntAct/DIP) [PMID 16790549]; PPP6R3 (IntAct/BioGRID) [PMID 23455922]; PRDX4 (IntAct/BioGRID) [PMID 23455922]; PRKACA (BioGRID) [PMID 33957083]; PRKAR1A (IntAct/BioGRID) [PMID 32707033]; PRKAR2A (IntAct/BioGRID) [PMID 26496610]; PRKAR2B (IntAct/BioGRID) [PMID 28514442, 33961781]; PRKD2 (IntAct) [PMID 17962809]; PRKN (BioGRID) [PMID 35256949]; PRMT1 (BioGRID) [PMID 34728620]; PRMT5 (IntAct/BioGRID) [PMID 23455922]; PRPF3 (BioGRID) [PMID 24981860]; PRPF4 (BioGRID) [PMID 24981860]; PSMD2 (IntAct) [PMID 25036637]; PSME1 (BioGRID) [PMID 33961781]; PTBP3 (IntAct) [PMID 22575643]; PTGES3L-AARSD1 (IntAct) [PMID 25036637]; PTPRD (IntAct/BioGRID) [PMID 22305495]; RAB39B (BioGRID) [PMID 33961781]; RAD54B (IntAct/BioGRID/HPRD) [PMID 16189514]; RASAL2 (IntAct/BioGRID) [PMID 23455922, 26496610, 32707033].
CSNK1E interacts with RBBP5 (IntAct/BioGRID) [PMID 32707033]; RBL2 (BIND) [PMID 15525513]; RBX1 (IntAct/BioGRID) [PMID 21900206]; RELA (BIND) [PMID 14527995]; REST (BioGRID) [PMID 24760862]; RET (BioGRID) [PMID 26496610, 26638075, 34079125]; RHOF (BioGRID) [PMID 31871319]; RIGI (BioGRID) [PMID 32513696]; RIPK4 (IntAct/BioGRID) [PMID 26972000]; RMDN3 (BioGRID) [PMID 32877691]; RND2 (BioGRID) [PMID 31871319]; RNF149 (BioGRID) [PMID 33961781]; RNF43 (IntAct/BioGRID) [PMID 28514442, 32965059, 33961781, 34702444]; RNF7 (BioGRID) [PMID 33961781]; RORA (BioGRID) [PMID 23555304]; RORC (BioGRID) [PMID 23555304]; RP2 (IntAct/BioGRID) [PMID 26186194, 28514442, 33961781]; RPS21 (BioGRID) [PMID 24981860]; RPS4Y2 (BioGRID) [PMID 28514442, 33961781]; RYK (BioGRID) [PMID 33961781]; SAV1 (IntAct/BioGRID) [PMID 23455922, 24255178]; SCG5 (BioGRID) [PMID 33961781]; SEC13 (IntAct/BioGRID) [PMID 23455922, 32707033]; SEC16A (IntAct/BioGRID) [PMID 23455922, 32707033]; SFN (IntAct) [PMID 36931259].
CSNK1E interacts with SGO2 (BioGRID) [PMID 26186194]; SLIT2 (BioGRID) [PMID 24981860]; SLX4 (BioGRID) [PMID 37071664]; SLX9 (BioGRID) [PMID 34780483, 35271311]; SMARCA4 (BioGRID) [PMID 30177679]; SMARCD1 (BioGRID) [PMID 26186194]; SNIP1 (BioGRID) [PMID 35945219]; SNX22 (IntAct/BioGRID) [PMID 23455922]; SNX24 (IntAct/BioGRID) [PMID 23455922, 26496610, 28514442, 32707033, 33961781]; SOCS3 (HPRD) [PMID 15070676]; SP1 (BIND) [PMID 14980218]; SPANXN2 (BioGRID) [PMID 33961781]; SPICE1 (IntAct/BioGRID) [PMID 26496610]; SPOUT1 (BioGRID) [PMID 24981860]; SPRR2E (BioGRID) [PMID 24981860]; SSMEM1 (IntAct/BioGRID) [PMID 28514442, 33961781]; STK3 (IntAct/BioGRID) [PMID 23455922]; STOX2 (IntAct/BioGRID) [PMID 23455922, 26496610]; TACO1 (BioGRID) [PMID 24981860]; TAF1 (BIND) [PMID 15899964]; TAFAZZIN (BioGRID) [PMID 20858893]; TAOK1 (IntAct/BioGRID) [PMID 21900206]; TEX264 (BioGRID) [PMID 26186194]; TIAM1 (BioGRID) [PMID 25124033]; TIPARP (BioGRID) [PMID 35439318].
CSNK1E interacts with TLE5 (BioGRID) [PMID 33754069]; TMA16 (BioGRID) [PMID 24981860]; TMEM208 (BioGRID) [PMID 33961781]; TMEM35B (BioGRID) [PMID 33961781]; TMEM74 (BioGRID) [PMID 33961781]; TMLHE (BioGRID) [PMID 24981860]; TNFRSF1A (IntAct/BioGRID) [PMID 28514442, 33961781]; TNFRSF1B (BioGRID) [PMID 33961781]; TNS2 (BioGRID) [PMID 21988832]; TP53 (BIND/IntAct/BioGRID) [PMID 14980218, 25241761]; TP53BP1 (IntAct/BioGRID) [PMID 24981860]; TRA2A (IntAct/BioGRID) [PMID 26186194, 28514442, 33961781]; TRAF3 (BioGRID) [PMID 26928339, 32779804]; TRIM11 (BioGRID) [PMID 34767673]; TRIM3 (IntAct/BioGRID) [PMID 26496610, 30542119, 32296183]; TRIM67 (BioGRID) [PMID 36215168]; TULP3 (BioGRID) [PMID 33187986]; UBE2D2 (BioGRID) [PMID 33961781]; UBE2S (BioGRID) [PMID 26186194]; UBXN7 (BioGRID) [PMID 26389662]; UNC45A (IntAct/BioGRID) [PMID 23455922]; UQCC1 (IntAct/BioGRID) [PMID 28514442, 33961781]; USP39 (BioGRID) [PMID 26344197]; USP9X (IntAct/BioGRID) [PMID 23455922, 32707033]; USP9Y (IntAct/BioGRID) [PMID 23455922].
CSNK1E interacts with VIPR2 (BioGRID) [PMID 33961781]; VPS13B (IntAct/BioGRID) [PMID 23455922, 32707033, 33961781]; WDCP (IntAct/BioGRID) [PMID 21900206]; WDR5 (IntAct/BioGRID) [PMID 23455922, 32707033]; WDR90 (IntAct/BioGRID) [PMID 26496610]; WWC1 (BioGRID) [PMID 28720576]; XPO1 (BioGRID) [PMID 26673895]; YWHAB (IntAct/BioGRID) [PMID 36931259]; YWHAE (IntAct/BioGRID) [PMID 36931259]; YWHAG (IntAct/BioGRID) [PMID 36931259]; YWHAH (IntAct/BioGRID) [PMID 19860830, 36931259]; YWHAQ (IntAct/BioGRID) [PMID 36931259]; YWHAZ (IntAct/BioGRID) [PMID 36931259]; ZC3H18 (BioGRID) [PMID 29298432]; ZCCHC10 (BioGRID) [PMID 33961781]; ZMYND8 (IntAct/BioGRID) [PMID 21900206]; ZNF227 (IntAct/BioGRID) [PMID 21900206]; ZNF618 (IntAct/BioGRID) [PMID 28514442, 32296183, 33961781]; ZSWIM8 (IntAct/BioGRID) [PMID 23455922, 32707033].